SEMA3F (Homo sapiens): relations recorded in curated interaction databases

SEMA3F interacts with MOV10 (BioGRID) [PMID 22658674]; NRP1 (HPRD) [PMID 9883722]; NRP2 (BIND/BioGRID/HPRD) [PMID 9883722, 15550623, 17595163]; NXF1 (BioGRID) [PMID 22658674]; PDGFRA (BioGRID) [PMID 33961781]; PRKN (BioGRID) [PMID 35256949]; SEMA3C (BioGRID) [PMID 33961781]; SHBG (BIND/BioGRID/HPRD) [PMID 15862967]; SLC35G2 (IntAct/HPRD) [PMID 16169070]; TGOLN2 (BioGRID) [PMID 35696571]; TOP3B (BioGRID) [PMID 35748872]; UBA1 (IntAct/HPRD) [PMID 16169070]; UBC (BioGRID) [PMID 23314748]; VEGFA (HPRD) [PMID 12845630].